GO term: establishment or maintenance of cell polarity regulating cell shape
Species: Nakaseomyces glabratus CBS 138
Database: Gene Ontology annotations
Description: Any cellular process that results in the specification, formation or maintenance of a polarized intracellular organization or cell growth patterns that regulate the shape of a cell.
Identifier: GO:0071963
Parent terms: is a establishment or maintenance of cell polarity; is a regulation of cell shape
Child terms with annotated genes: establishment or maintenance of bipolar cell polarity regulating cell shape (1)
Aspect: biological process
Evidence codes: IEA electronic annotation

Genes annotated directly: acts upstream of or within, IEA (6):
CAGL0F05269g, CAGL0G04895g, CAGL0M05357g, CAGL0M11396g, CAGL0M11968g, RAS1

Further genes annotated to more specific terms (1):
CAGL0C00517g
